Organism: Homo sapiens
Source: PTMsigDB
Category: disease-associated sites curated by PhosphoSitePlus

Proteins with sites that go up (4):
- MAPK14 (mitogen-activated protein kinase 14): Y323 up; PMID 24863062
- EIF4E (eukaryotic translation initiation factor 4E): S209 up; PMID 19663871
- TLR7 (toll like receptor 7): Y1024 up; PMID 34936223
- EIF4EBP1 (eukaryotic translation initiation factor 4E binding protein 1): T46 up; T37 up; PMID 19663871

Proteins with sites that go down (1):
- ULK1 (unc-51 like autophagy activating kinase 1): S556 down; PMID 34421918

Proteins with sites that go both ways (2):
- RPS6KA1 (ribosomal protein S6 kinase A1): S380 down; T573 up; PMID 29290690
- RPS6KA3 (ribosomal protein S6 kinase A3): S386 down; T577 up; PMID 29290690

Signature: psoriasis
